Organism: Homo sapiens
Source: Harmonizome dataset GO Biological Process Annotations 2023
Set type: biological process
Association: gene-biological process associations from curated gene annotations
Measurement: association by literature curation

Genes (246):
PRF1, MELK, ZNF622, BCL2L11, RNF122, CTNNBL1, IP6K2, SCRIB, PNMA3, TGM2, CTSD, PHLDA3, ATM, GBP2, SFRP1, CTLA4, BCL10, IGF2BP1, SLC6A2, RPS6KA2, DNAJA1, SEPTIN4, DNM2, DAB2IP, UTP11,
HOXA5, IAPP, TNFRSF10C, SOD1, CLU, OMA1, ING4, STK4, FOXO3, PTPA, JMY, GZMA, BCL2, BMP4, MTCH1, PNMA5, RACK1, NOS2, STPG1, HSPD1, LGALS2, FZD9, RFPL1, TNFSF10, PHLDA1,
GPER1, BAD, PPID, DAPK3, PDCD2, TNF, GBP3, USP27X, BID, SQSTM1, NEUROD1, GADD45B, RNPS1, MAP3K11, TFPT, KNG1, IGFBP3, LATS2, E2F1, PAWR, TRIM35, LAPTM5, BAX, APC, BMF,
SNCA, FAF1, ATG7, ANO6, TGFB3, JUN, GBP1, ANKRD1, PIDD1, PLEKHN1, IRF5, SIRT1, DIABLO, BCL2A1, MNDA, GADD45A, HTRA1, TMEM164, RRP1B, ARL6IP5, PMAIP1, SFRP2, RIPK1, NRG1, CASP9,
FRZB, DCUN1D3, SLIT2, WNT10B, SMPD1, IFIT2, ERCC3, PANO1, BARD1, C3orf38, AIFM2, NEURL1, LGALS1, IL6, MCL1, HMGB1, SAV1, FOXO1, FAS, SFRP4, UNC13B, CALHM2, FASLG, SPDEF, TCTN3,
PYCARD, SOX4, MAP3K20, C1QBP, GPLD1, UBE2Z, PNMA1, HTT, TRADD, SHQ1, FOXA1, DAPK1, DAPK2, BNIP3L, GBP5, EMILIN1, PDCD5, IFNG, CFLAR, ITGA6, STK17A, CASP3, GADD45G, CLIP3, DUSP6,
POU4F2, CCAR2, DDX3X, TOP2A, DNM1L, BMP2, PRR7, PXT1, CTNNB1, SAP18, MTCH2, ADAMTSL4, BOK, AIFM1, QRICH1, TNFRSF8, MOAP1, STK3, EEF1E1, FADD, CLEC7A, TNFRSF10B, HRK, LRRK2, CRADD,
MAPK8, HIP1R, EMILIN2, MAP3K5, RHOB, KLF11, TNFRSF10A, ZNF268, TNFAIP8, ING5, FOXL2, OLFM1, CASP2, ATF6, BCLAF1, SIAH1, BNIP3, CSRNP3, HTRA4, PNMA2, HTRA2, LILRB1, TP53, BCL6, ATF4,
SYK, FLCN, ITGB1, DKKL1, KCNMA1, PRMT2, NF1, MARK4, BIN1, STK17B, MAP3K10, HTATIP2, ECT2, FCER2, RYBP, SCIN, RARG, CASP8, ABL1, PIP5KL1, UBD, DDX20, MLLT11, RPS6, APBB1,
NLRC4, BAK1, CASP6, NLRP2B, ACVR1C, CYP1B1, FAM162A, LATS1, SPHK2, ARHGEF7, HDAC6, TNFRSF12A, CCAR1, REST, NTRK1, SLC27A4, RASSF2, TFAP4, APAF1, RBM5, FANK1

Gene set: positive regulation of programmed cell death
Any process that activates or increases the frequency, rate or extent of programmed cell death, cell death resulting from activation of endogenous cellular processes. (Gene Ontology, GO_0043068)
Link: http://amigo.geneontology.org/amigo/term/GO_0043068
